Organism: Arabidopsis thaliana
Source: AGRIS AtRegNet

DAP-seq targets, PMID 27203113 (418):
AT1G01260, AT3G58330, UGT75B2, AT3G21680, AT2G06500, AT3G53075, AT1G19490, AT2G07704, PHYC, NRT1.1, AT2G08986, AT3G66654, RGL1, AT3G30715, AT4G21020, AT2G03955, AT5G36937, HB16, ATATH8, AT2G38990, AT3G11130, AT1G26270, ARF16, AT4G21500, AT2G40270,
AT3G30835, AT2G27540, AT4G19980, MCM5, NCED6, AT5G28675, AT4G06700, HEME1, AT3G24690, OVA9, AT1G62310, AT5G53144, AFB2, FLA8, AT2G10770, AT1G14345, HB30, GIK, AT3G54830, HIT1, AT1G64100, AT1G81020, AT1G36320, HB34, AT1G68340,
SR1, AT3G46490, ML4, AT2G37960, AT1G43600, AT2G12510, NDL2, AMT1;2, AT5G39330, CAT6, CID3, WES1, AT5G53570, AT1G34042, AT2G14846, AT3G43990, AT2G46040, AT3G45525, AT3G59470, TIR1, AT5G01050, AT1G17680, AT3G05150, NIP5;1, ARF2,
AT5G10340, AT2G05350, AT5G41612, AT2G05920, AT1G64370, TPS5, AT5G34868, AT2G18938, AT4G06501, ATCTH, AT5G11090, AT3G28170, AT2G16250, ROC5, AT3G29785, AT5G26350, CLE3, AT1G06640, AT5G66052, AT1G69250, AT5G46105, AT1G36450, AT2G07213, PTAC7, OZF1,
AT3G51440, HB23, AT2G24750, AT2G05960, AT1G21940, AT3G42860, MYB96, PPDK, AT2G03505, AT5G38690, AT5G31804, ALMT6, PCN, HMA3, PDLP3, AT2G07716, VIP5, hda17, MLO9, XRN4, AT5G26345, AT2G01540, AT2G14910, AT2G04190, AT1G67240,
MYB109, AT5G14230, AT1G49700, AT4G27597, AFB3, KCS8, AT5G43190, ELF6, AT3G16940, AT3G25715, AT5G34500, AT4G32340, AT5G07570, AT5G19480, AT5G28235, AT3G15900, AT3G28160, ARF19, AT1G52610, AT2G16367, AT4G24050, AT5G37940, LCR19, PAP26, BGLU4,
MYB25, AT2G21130, AT1G13940, AT4G17800, AT3G33163, AT3G21360, AT4G16400, AT4G24300, AT1G77992, AT1G35780, AT2G02840, CYP705A5, AT1G35890, AT5G28673, AT1G60400, AT3G33058, STS, AT3G42806, TUA3, AT1G51830, AT4G04293, WRKY41, AT1G47520, FUS3, AT3G62570,
AT3G41979, AT4G04495, AT1G47606, AT4G03292, CYP705A19, AT4G08692, EARLI1, AT1G06135, XERICO, AT3G44425, AT5G24155, AT2G32040, NTL8, AT2G35200, AT2G09850, ABCC2, GRP7, AT3G27600, AT2G18220, AT4G11040, UMAMIT31, AT1G02136, HDT4, AT3G30716, AT2G12400,
AT3G46310, AT4G06557, CCR1, ROC1, MYB117, AT1G30945, AT1G52155, AT1G08910, GID1C, AT2G10760, AGP31, AT3G60730, AT1G67250, CYCD3;1, AT4G05040, AT1G47610, AT3G27470, AT4G09810, AT5G33175, MBAC1, WRKY58, AT1G47280, MNP, AT5G26360, AT2G27402,
AT1G21950, AT2G33680, AT3G42316, FLA10, AT5G24890, AT1G20657, AT3G44640, AT1G24370, AT4G11911, AT5G33405, AT1G79620, AT3G60340, AT3G55960, MIR869, EXO70E1, AT4G04380, AT2G06904, AT3G18720, AT3G31420, AT2G37435, CZF1, MAPKKK5, AT1G19394, AT5G45500, CHR34,
AT3G19010, AT5G28500, AT4G03720, AT2G12160, AT3G51530, AT3G27180, AT5G13590, AT2G41170, HCF173, AT5G59050, AT5G51590, AT1G34470, AT3G33055, AT5G28250, AT1G43667, AT4G22990, AT2G15815, AT1G79630, AT2G10256, CYP78A10, AT4G32560, AT5G24820, AT1G42924, AT3G30839, AT1G78020,
ALF4, LCR12, UBP21, AT4G08695, AT2G12408, AT3G32205, ARP, AT4G17180, AT3G07950, AT4G08140, AT1G75360, AT4G08850, ALF5, AT2G01008, ACR4, AT3G29768, AT1G68400, AT4G03635, NRT2.7, AT2G19146, AT1G35745, AT4G27657, AT2G07806, HAC2, CCB3,
KT1, AT2G43140, AT4G17310, OZF2, AT3G22104, MYB89, AT1G51930, AT1G40097, SDG38, AT4G34320, AT2G07550, WRKY55, AT2G01010, GSTU10, MEE59, AT4G09450, PCK1, AT4G05581, ESP, PLP9, AT5G28140, AT2G35140, AGL99, LARP1b, AT5G41120,
FC2, AT1G43020, AT5G28405, AT2G24791, ARF10, EMB2816, AT5G58510, AT3G44093, PRSL1, AT4G08450, AT3G29805, AT4G04393, GME, AT3G31422, AT1G49930, PUX4, AT2G30660, AT5G25280, AT1G24350, MEE4, AT5G52145, AT3G30708, CCR2, AT1G35120, AT5G28287,
AT2G01023, AT3G21910, AT1G33709, GASA2, AT1G55400, AT5G38930, AT4G06568, AT2G05812, AT2G14710, AT5G28141, AT4G06510, AT5G25590, XI-I, AT3G05685, AT3G30805, AT3G46480, AT5G05130, AT4G16765, AT5G29550, ORC4, AT1G05240, AT3G46320, AT2G01310, HAT3, NGA1,
PAP1, AT4G04392, AT5G37250, AT4G17483, AT1G72570, AT4G03940, PI4K GAMMA 7, AT5G13620, AT5G58950, AT2G05910, AT2G04622, AT1G20130, AT4G25070, AT3G45510, AT3G03360, HCF243, EIN2, AT4G14060, AT4G30880, AT4G07475, AT1G62030, ROC3, AT4G10190, KCS11, KAN2,
AT1G36927, GSTF5, AT1G52670, HB6, AT2G33830, ERD5, JKD, AT3G28295, AT1G56730, AT2G45685, AT1G21440, AT1G43300, GPT1, TES, AT4G10507, MK, AT5G34852, AIB

Transcription factor: GT-1 (AT1G13450)
